Phenotype: failure of Mullerian duct regression
Species: Mus musculus
Database: Mouse Genome Informatics, Mammalian Phenotype annotations of single-gene genotypes
Description: failure of the transient embryonic paramesonephric ducts, which normally develop into the oviduct, uterus, cervix and upper vagina in the female, to regress in the male; persistence of Mullerian ducts is typically consistent with a loss of anti-Mullerian hormone signaling and may allow development of the female reproductive tract in males
Identifier: MP:0009139
Synonyms: non-regressed Mullerian ducts; persistence of Mullerian ducts in males; persistent Mullerian ducts
Parent terms: is a abnormal Mullerian duct morphology

Genes whose perturbation gives this phenotype (2):
- Amhr2 (anti-Mullerian hormone type 2 receptor): Amhr2<tm1Bhr>/Amhr2<tm1Bhr> PMID:21490063
- Wnt7a (WNT family member 7A): Wnt7a<tm1Amc>/Wnt7a<tm1Amc> PMID:21490063
